Organism: Homo sapiens
Source: Harmonizome dataset Pathway Commons Protein-Protein Interactions
Set type: interacting protein
Association: protein-protein associations from low-throughput or high-throughput protein-protein interaction data
Measurement: association by data aggregation

Genes (19):
- RRAS (RAS related)
- PTEN (phosphatase and tensin homolog)
- SMAD3 (SMAD family member 3)
- TGFBR1 (transforming growth factor beta receptor 1)
- AMH (anti-Mullerian hormone)
- HSP90AB1 (heat shock protein 90 alpha family class B member 1)
- BAMBI (BMP and activin membrane bound inhibitor)
- MAP3K7 (mitogen-activated protein kinase kinase kinase 7)
- HRAS (HRas proto-oncogene, GTPase)
- MAP3K7CL (MAP3K7 C-terminal like)
- BMPR1B (bone morphogenetic protein receptor type 1B)
- SMAD1 (SMAD family member 1)
- SMAD5 (SMAD family member 5)
- HSP90AA1 (heat shock protein 90 alpha family class A member 1)
- FKBP1A (FKBP prolyl isomerase 1A)
- SMAD9 (SMAD family member 9)
- NRAS (NRAS proto-oncogene, GTPase)
- SMAD2 (SMAD family member 2)
- CDC37 (cell division cycle 37, HSP90 cochaperone)

Set: AMHR2
anti-Mullerian hormone receptor, type II. This gene encodes the receptor for the anti-Mullerian hormone (AMH) which, in addition to testosterone, results in male sex differentiation. AMH and testosterone are produced in the testes by different cells and have different effects. Testosterone promotes the development of male genitalia while the binding of AMH to the encoded receptor prevents the development of the mullerian ducts into uterus and Fallopian tubes. Mutations in this gene are associated with persistent Mullerian duct syndrome type II. Alternatively spliced transcript variants encoding different isoforms have been identified. [provided by RefSeq, Sep 2009] (NCBI Entrez Gene Database, 269)
Link: http://www.ncbi.nlm.nih.gov/gene/269
